microRNA set: C15orf41
Species: Homo sapiens
Database: miEAA, miRTarBase mature

microRNAs (24):
hsa-miR-106a-5p, hsa-miR-574-5p, hsa-miR-142-5p, hsa-miR-375-3p, hsa-miR-519d-3p, hsa-miR-20a-5p, hsa-miR-595, hsa-miR-526b-3p, hsa-miR-4742-5p, hsa-miR-4796-3p, hsa-miR-548ah-5p, hsa-miR-3713, hsa-miR-340-5p, hsa-miR-20b-5p, hsa-miR-4645-5p, hsa-miR-5586-5p, hsa-miR-17-5p, hsa-miR-93-5p, hsa-miR-223-5p, hsa-miR-5590-3p, hsa-miR-4673, hsa-miR-106b-5p, hsa-miR-3609, hsa-miR-6867-5p
